MP_D_LOOP_TRANSPOSITION_OF_THE_GREAT_ARTERIES
Mus musculus, MSigDB 2026.2.Mm, Mammalian Phenotype Ontology

complete transposition of the great arteries; the d- refers to the dextroposition of the bulboventricular loop (ie, the position of the right ventricle, which is on the right side); in addition, the aorta also tends to be on the right and anterior, and the great arteries are parallel rather than crossing

Exact source: MP:0011665

Members (12):
Bicc1, Cep290, Cfc1, Dnaaf4, Dnah11, Ednra, Megf8, Mmp21, Pcsk5, Psme4, Smad6, Zic3
